# TOOTH AGENESIS, SELECTIVE, 9

Organism: Homo sapiens
Source: DisGeNET, all sources
Class: Congenital Abnormality

Score 0.3 or more (1):
- GREM2 (gremlin 2, DAN family BMP antagonist)

Score 0.1 to 0.3 (5):
- CACNA1S (calcium voltage-gated channel subunit alpha1 S)
- NOL11 (nucleolar protein 11)
- FOXP1 (forkhead box P1)
- ARHGAP15 (Rho GTPase activating protein 15)
- WNT10A (Wnt family member 10A)

UMLS: C4310638
